Organism: Drosophila melanogaster
Source: Gene Ontology annotations
Aspect: biological process
Evidence codes: IBA biological aspect of ancestor; IEA electronic annotation; IMP mutant phenotype

Genes annotated directly (7):
- Dg (Dystroglycan): involved in, IMP PMID:17215867; IMP PMID:19250553
- Dhc64C (Dynein heavy chain 64C): involved in, IEA
- ds (dachsous): involved in, IMP PMID:16169485
- Dys (Dystrophin): involved in, IMP PMID:17215867; IEA
- fz (frizzled): involved in, IMP PMID:11239465
- Lkb1 (Lkb1 kinase): involved in, IEA
- Pi4KIIIalpha (Phosphatidylinositol 4-kinase III alpha): involved in, IMP PMID:24413170

Genes annotated directly: involved in, IBA (6):
sff, Cdc42, baz, RhoU, aPKC, CG45105

Further genes annotated to more specific terms (46):
sgg, nudE, cta, Ggamma1, aurA, Lis-1, mud, Ran, Dred, frtz, Egfr, asp, cv-c, scrib, cno, Galphai, p47, twy, dlg1, par-6, Arl2, dsh, nod, slmb, Khc-73,
CG42383, Klp10A, ctp, ana2, gukh, Dlish, msps, Slik, smog, DCTN1-p150, mts, wake, Rac1, pins, mwh, yrt, Tbcb, CG6664, htt, l(2)gl, Gbeta13F

GO term: establishment of cell polarity
The specification and formation of anisotropic intracellular organization or cell growth patterns.
Identifier: GO:0030010
Synonyms: cell polarization
Parent terms: is a establishment or maintenance of cell polarity
Child terms with annotated genes: establishment of cell polarity involved in ameboidal cell migration (4); establishment of neuroblast polarity (2); establishment of spindle orientation (29); establishment of monopolar cell polarity (12); establishment of epithelial cell polarity (14)
